Organism: Homo sapiens
Source: ChEA3 tissue library, fibroblast
Content: genes co-expressed with the factor in samples of this tissue

Co-expressed genes (300):
CHST5, RPGRIP1, AC073055.2, RNASEH2B, CACNG2, WNT3, RUNX3, FGF8, GPR85, AHDC1, PAK3, ERCC4, PDGFA, RP11-93O17.2, CD47, RP11-43P5.1, NEUROD1, SRCIN1, SPATA31D5P, SYT14, OR6C2, OR5H1, RP11-473P24.2, ECM1P1, CT476828.20,
RP11-113I24.1, AC009299.4, PTGIR, USP17L7, NLGN3, PPM1N, BCDIN3D, DCUN1D3, KLF2P4, KIAA1210, ZNF100, SLC6A5, SENP2, EFR3B, CNKSR2, RP5-994D16.11, MARVELD2, FGF18, TIAL1, NWD2, C3P1, TTC7B, CICP11, OR4E1, MYOG,
OR5BR1P, RP11-54P19.1, MTND4P31, ACTG1P22, ADH6, MTND1P5, DRD5P2, RAD54L2, GRIN2A, PPP4R3C, TNFRSF13C, LRRC37A, SLC9B1P2, PRLHR, OR10J5, TLX1, GPR6, ABC7-42418200C9.1, CTC-429C10.7, MYO9A, ZNF578, SLC66A2P1, FOXD4L5, CENPIP1, ELAVL3,
MTND4P23, RESP18, USP49, ZNF652, HMGN1P14, TIMM50, OR6P1, MAP3K19, SULT1A1, LRIT1, CICP20, CT476828.21, CT476828.5, TRBV7-8, APOA5, RP11-354K4.1, OR8G2P, CTSLP2, RP11-795A2.2, PCDH9, RAD51C, PGBD4, PDYN, OR2Z1, KRTAP6-3,
CDC27P1, SLC17A3, DUX4L26, ABC9-43961700F1.1, REXO1L5P, KCNJ1, ATP7A, ITGAX, AL513523.1, AL513523.2, OR51S1, FMR1, SLC6A7, CTD-2369P2.10, PCDHB1, RP11-404F10.6, OR2Y1, LIPF, AC079355.1, CCR4, C10orf67, MTHFD2P1, TRPM4, RP11-87O11.1, AGGF1P7,
OR51B8P, ZNF333, CES3, CELF4, OR4P1P, OSBPL9P4, APOBEC1, SLC22A8, GRM3, CDKAL1, FAM47B, TRIM41, RALYL, SSX6P, PPP1R26P4, C16orf54, SLC22A24, NLRP13, UMOD, FAM90A24, GRIN2B, MIA2, TOX4, HAUS5, ROCK1P1,
PTCD2P2, OR5B19P, MUC2, CNR2, CXCR2P1, TRBV21-1, MTND1P31, PCDH17, CCDC187, TGM7, ANKS1B, OR5AK2, RBMXL3, FAM90A12, AF146191.8, SNX33P1, FBXL17, DAW1, GPR35, OR1G1, RP11-321E2.2, RP11-321E2.8, GRK1, MON1B, RP11-261B23.2,
CTC-344H19.6, RP11-535N6.2, ISX, DNAI2, NBPF4, REXO1L12P, GOLGA8CP, LPA, MARVELD3, ZNF70, ZNF971P, ZNF268, SCUBE1, AC068279.3, SLITRK4, IGFL1P2, RP11-81M19.1, OR5M8, OR4K1, MS4A13, STRIP2, MPZL3, DUX4L19, MC3R, LOXHD1,
RP11-59E19.3, VAMP2, MTCO1P1, ARID3A, H2BC26, GPATCH2, NMD3, RP11-308D16.2, MAGEB4, USP17L11, DNASE1, CSMD1, RP11-90K18.1, MAGEB16, SDC3, ITIH6, CFAP47, LCN6, LHFPL7, UBTFL9, TRIM53AP, RP11-382F24.1, SALL4P2, REXO1L1P, KCNJ3,
ZNF299P, RPL12P45, CRISP1, RP11-542E6.3, RAC1P8, SPATA31E2P, AC000362.1, PCNX2, RP11-500M10.1, RP11-60C6.3, DPP6, WBP1LP1, AC083899.1, GTF2IP3, VN1R96P, OR7E25P, NKX6-3, FAM110B, OR4D11, FABP5P14, CLDN17, C11orf42, CICP18, TMIGD1, RHD,
ABCC8, TCP10L3, CTNNA3, IFNA21, NIPA2P1, HIF3A, FADS3, SCGB1D1, OR4A43P, DEFB132, CFAP157, GPLD1, RP11-554D14.1, U2AF1L4, PRR20C, SLC6A2, CYP2C19, LANCL3, CCNC, OR2R1P, ZDHHC15, TLR12P, RP11-566K19.8, LLNLF-187D8.1, OR2L5,
AC098826.5, AGGF1P4, CADM2, AC016908.1, KRTAP10-5, CRYAA, FNDC3CP, RP11-314A15.3, TSPY3, UGT2B25P, OR4A4P, ZNF285CP, SPTA1, RP11-294C11.1, EXOGP1, RP11-61D1.3, TRPC7, EIF2AP4, TRIM43CP, SSU72L2, TRIM72, DSPP, RP11-1360M22.2, RNASE9, ZDHHC20P4

Transcription factor: PAX5 (paired box 5)
